Organism: Mus musculus
Source: Mouse Genome Informatics, Mammalian Phenotype annotations of single-gene genotypes

Genes whose perturbation gives this phenotype (5):
- Lig4 (ligase IV, DNA, ATP-dependent): Lig4<tm2.1Fwa>/Lig4<tm2.1Fwa> PMID:20133615
- Tgfb1 (transforming growth factor, beta 1): Tgfb1<tm1Rif>/Tgfb1<tm1Rif> PMID:19022904
- Pole (polymerase (DNA directed), epsilon): Pole<tm1.1Bdp>/Pole<tm1.1Bdp> PMID:19805137
- Il10 (interleukin 10): Il10<tm1Cgn>/Il10<tm1Cgn> PMID:17617560
- Rnf20 (ring finger protein 20): Rnf20<Gt(RRJ249)Byg>/Rnf20<+> PMID:26854224

Phenotype: increased colon adenocarcinoma incidence
higher than normal incidence of a malignant neoplasm of epithelial cells in the colon
Identifier: MP:0009314
Parent terms: is a increased large intestine adenocarcinoma incidence
